forebrain anterior/posterior pattern specification (GO:0021797)
Mus musculus, miEAA, GO Annotations indirect mature

microRNAs (11):
mmu-miR-19b-3p, mmu-miR-466q, mmu-miR-672-3p, mmu-miR-3109-3p, mmu-miR-669c-3p, mmu-miR-377-3p, mmu-miR-98-5p, mmu-miR-146a-5p, mmu-miR-466f-3p, mmu-miR-148a-3p, mmu-miR-467f
